Transcription factor: EHF (ETS homologous factor)
Species: Homo sapiens
Database: ChEA3 tissue library, urinary
Content: genes co-expressed with the factor in samples of this tissue

Co-expressed genes (300):
LRATD1, ATP8B1, IKZF2, POF1B, ARHGAP32, KLF5, PTK6, SERINC5, RAPGEFL1, ADAD1P2, DUOXA1, ZBTB7C, ARFGEF3, CYP4F12, TANC2, BNIP3P39, CDC42EP3P1, RP11-180P8.4, LRRC1, NIPAL1, NPEPPS, PPARG, OSBPL2, BICDL2, TRERF1,
CRYBG1, PADI3, CTNND1, TRAK1, PIK3C2B, ERBB3, DENND2D, TMEM154, ESRP1, ACOX3, FER1L4, ZDHHC13, TP63, ACER2, TC2N, RP11-556O9.4, CROT, GRHL3, SACK1B, RP11-255H23.2, DUOX1, EVPL, SGPL1, SIDT1, RELCH,
KLF3, ZNF440, RP11-22C11.1, SAMD12, PPFIBP2, CYP4B1, ESRP2, MPZL2, ZNF552, VPS13D, ZNF812P, TMEM184A, STK24, FXYD3, NECTIN4, MAST4, TBX3, CDH1, HPGD, ZNF436, NDUFS5P1, GRHL2, RALGAPA2, C1orf116, PLEKHA7,
BMP3, NIPAL2, CYP4Z2P, NPAS2, BNIP3P8, CCSER1, CYP4F8, AC006539.3, SACK1F, MFSD6, SPTSSB, ARHGAP27, ZNF737, IQANK1, DQX1, INAVA, DTX4, CRIPTOP5, FHIP1A, ZDHHC20, ATP11B, ARFGEF2, TNFAIP2, MAPK13, RALGAPB,
CDC42BPG, ARAP2, CYB5R2, NHSL3, EPN3, SH3TC2, SPINK1, FOXQ1, ARFGEF1, SYTL1, RP11-420A21.1, AHR, LAD1, ENTPD3, RARG, ZNF846, USP31, BLCAP, SDR42E1, ZNF91, TMC7, RP5-1049G16.4, TMPRSS4, ZNF561, TNNI2,
AQP3, EMP2, FAM110C, MAP3K5, RP11-507K12.1, ATP5PDP4, STYK1, RP11-8L18.3, AC091492.2, TET2, LNX2, NBEAL2, OXR1, REL, FOSL2, NT5C2, RPL37P1, NECTIN1, DAPP1, RIPK3, VSIG2, SDC1, AC006461.2, ANKMY1, RP11-995C19.2,
ATF7IP2, SLC14A1, ADGRF4, RP11-390P2.2, TMEM87B, DUX4L50, MPP7, MST1R, SMIM22, SSH3, DHRS2, FRY, RP11-332O19.2, DDI2, NCOA3, DGKH, CDH26, ZNF75BP, NF1, PPL, GPD2, FOXA1, MOB3C, ACP6, HEBP2,
AGO4, PCED1CP, RAB27B, DDX18P5, CORO2A, CAST, ACOX1, CBLC, ETV6, ICA1, INPP4B, CAB39L, AC092881.1, TET3, SYT8, IRF6, TRIM29, B3GNT3, MYCL, LYPD6B, SORL1, RP11-798G7.4, ZNF586, CD46, SPG11,
KB-1562D12.2, PLCD1, TMEM229B, RHBDL2, RP11-295B17.6, PROM2, RAB25, OMG, IL20RA, MYO5B, KB-1562D12.3, WDR74, TNFSF15, BCAS1, RP11-393I2.2, KRT19, SNX33, RP11-927P21.5, ERMP1, ZNF808, ZNF626, SLK, FAM174B, CTD-2024I7.1, ZNF823,
LRBA, ZNF799, PSMD10P1, RP11-56B16.1, SCGB2B3P, AC093162.5, RP11-269G24.8, ZNF321P, CH17-258A22.4, MAPK10, RNF213, RPS27P1, ATG7, SLC38A2, RP1-95L4.2, SMG1, LONP2, CXADR, SLC68A2P, TACSTD2, TMEM165, RPL9P30, BTBD16, CYP19A1, VIPR1,
ACOXL, SEMA5A, EIF4E2P1, GAPDHP42, ELK4, SLC44A1, ADGB, ZNF750, MKRN2OS, TATDN2P2, ZNF600, STON2, SLC39A11, PLEKHG6, RP13-104F24.1, ATP2C2, RABGAP1L, RHOT1P2, TMEM45B, MRPS21P9, GSDMB, PPIP5K1, RP11-354B3.1, CDC50B, TRPM4,
PGM2, SPATA31G1, BRAF, ZNF385A, MARCKSL1P1, MEAK7, ZNF682, ZNF217, HSPE1P11, LDAF1, BNIP3P10, FRG1KP, PATJ, TRIM66, PARP4, GCNT4, ST3GAL5, AP000350.6, DTX2, CLCN3, RP1-315G1.1, RP11-1070B7.3, RNF128, TAMM41, ZNF562
